# protein targeting to Golgi apparatus

Organism: Homo sapiens
Source: Gene Ontology annotations
Aspect: biological process
Evidence codes: IEA electronic annotation; IMP mutant phenotype

The process of targeting specific proteins to the Golgi apparatus. Usually requires an organelle-specific protein sequence motif or a protein modification (for example a palmitoylation).

Genes annotated directly (3):
- GOLPH3 (golgi phosphoprotein 3): involved in, IMP PMID:34473204; IEA
- GOLPH3L (golgi phosphoprotein 3 like): involved in, IMP PMID:34473204; IEA
- ZDHHC15 (zDHHC palmitoyltransferase 15): involved in, IMP PMID:18817523

Identifier: GO:0140450
Parent terms: is a protein targeting; is a establishment of protein localization to organelle
